# Cockayne syndrome A

Organism: Homo sapiens
Source: Rat Genome Database disease ontology annotations
Evidence codes: IAGP association of genotype and phenotype

A Cockayne syndrome that has material basis in homozygous or compound heterozygous mutation in the gene encoding the group 8 excision repair cross-complementing protein on chromosome 5q11.

Genes annotated directly (1):
- ERCC8 (ERCC excision repair 8, CSA ubiquitin ligase complex subunit): IAGP from ClinVar; IAGP from OMIM; IAGP from ClinVar PMID:14661080; 8 more

Identifier: DOID:0080907
Synonyms: Cockayne syndrome, classical; Cockayne syndrome type 1; Cockayne syndrome type A; CSA; group A Cockayne syndrome; Type I Cockayne Syndrome
Parent terms: is a Cockayne syndrome
